Organism: Homo sapiens
Source: TFLink, small- and large-scale evidence (part 3 of 4)

Targets, continued:
MRPS16, MRPS17, MRPS18A, MRPS18B, MRPS18C, MRPS2, MRPS21, MRPS22, MRPS23, MRPS24, MRPS25, MRPS26, MRPS27, MRPS28, MRPS30, MRPS31, MRPS33, MRPS34, MRPS35, MRPS5, MRPS6, MRPS7, MRPS9, MRRF, MRS2,
MRTFA, MRTFB, MRTO4, MS4A6E, MSANTD2, MSANTD3, MSANTD4, MSC, MSGN1, MSH3, MSH5, MSH6, MSI1, MSI2, MSL1, MSL2, MSL3, MSMO1, MSMP, MSRA, MSRB1, MSRB3, MST1, MST1R, MSTO1,
MSX1, MSX2, MT-CO1, MT-ND4, MT-ND5, MT1A, MT1E, MT1F, MT1G, MT1H, MT1M, MT1X, MT2A, MT3, MTA1, MTA2, MTA3, MTAP, MTARC1, MTARC2, MTBP, MTCH1, MTCH2, MTCL1, MTCL2,
MTCL3, MTCP1, MTDH, MTERF1, MTERF2, MTERF3, MTERF4, MTF1, MTF2, MTFMT, MTFP1, MTFR1, MTFR1L, MTFR2, MTG1, MTG2, MTHFD1, MTHFD1L, MTHFD2, MTHFR, MTHFS, MTHFSD, MTIF2, MTIF3, MTLN,
MTMR1, MTMR10, MTMR11, MTMR14, MTMR2, MTMR4, MTMR7, MTMR8, MTMR9, MTNAP1, MTNR1A, MTNR1B, MTO1, MTOR, MTPAP, MTPN, MTR, MTRES1, MTREX, MTRF1, MTRF1L, MTRFR, MTRR, MTSS1, MTSS2,
MTTP, MTURN, MTUS1, MTUS2, MTX1, MTX2, MTX3, MUC1, MUC15, MUC17, MUC21, MUC3A, MUCL1, MUL1, MUS81, MUTYH, MVB12A, MVB12B, MVD, MVK, MX1, MXD1, MXD3, MXD4, MXI1,
MXRA5, MXRA7, MXRA8, MYADM, MYB, MYBBP1A, MYBL1, MYBL2, MYBPC2, MYC, MYCBP, MYCBP2, MYCBPAP, MYCL, MYCN, MYD88, MYDGF, MYEF2, MYG1, MYH10, MYH11, MYH14, MYH9, MYL11, MYL12A,
MYL12B, MYL3, MYL5, MYL6, MYL6B, MYL9, MYLIP, MYLK, MYLK3, MYNN, MYO10, MYO15A, MYO15B, MYO18A, MYO19, MYO1B, MYO1C, MYO1D, MYO1E, MYO1F, MYO3A, MYO5A, MYO5B, MYO5C, MYO6,
MYO7A, MYO9A, MYO9B, MYOCD, MYOD1, MYOF, MYOM2, MYORG, MYOZ3, MYPOP, MYRF, MYRIP, MYSM1, MYT1, MYZAP, MZB1, MZF1, MZT1, MZT2A, MZT2B, N4BP1, N4BP2, N4BP2L1, N4BP2L2, N4BP3,
NAA10, NAA15, NAA16, NAA20, NAA25, NAA30, NAA35, NAA38, NAA40, NAA50, NAA60, NAA80, NAAA, NAALAD2, NAB1, NAB2, NABP1, NABP2, NACA, NACAD, NACC1, NACC2, NADK, NADK2, NADSYN1,
NAE1, NAF1, NAGA, NAGK, NAGLU, NAGPA, NAGS, NAIF1, NALCN, NALF1, NALF2, NAMPT, NANOS1, NANOS3, NANP, NANS, NAP1L1, NAP1L2, NAP1L3, NAP1L4, NAP1L5, NAP1L6P, NAPA, NAPB, NAPEPLD,
NAPG, NAPRT, NARF, NARS1, NARS2, NASP, NAT10, NAT14, NAT16, NAT9, NATD1, NAV2, NAV3, NAXD, NAXE, NBAS, NBDY, NBEA, NBEAL1, NBEAL2, NBL1, NBN, NBPF1, NBPF11, NBPF12,
NBPF15, NBPF19, NBPF3, NBR1, NCALD, NCAM1, NCAM2, NCAN, NCAPD2, NCAPD3, NCAPG, NCAPG2, NCAPH, NCAPH2, NCBP1, NCBP2, NCBP2AS2, NCBP2L, NCBP3, NCCRP1, NCDN, NCEH1, NCK1, NCK2, NCKAP1,
NCKAP1L, NCKAP5L, NCKIPSD, NCLN, NCMAP, NCOA1, NCOA2, NCOA3, NCOA4, NCOA5, NCOA6, NCOA7, NCOR1, NCOR2, NCR3LG1, NCS1, NCSTN, NDC80, NDE1, NDEL1, NDFIP1, NDFIP2, NDN, NDNF, NDOR1,
NDRG1, NDRG2, NDRG3, NDRG4, NDST1, NDST2, NDST3, NDST4, NDUFA1, NDUFA10, NDUFA11, NDUFA12, NDUFA13, NDUFA2, NDUFA3, NDUFA5, NDUFA6, NDUFA7, NDUFA9, NDUFAB1, NDUFAF1, NDUFAF2, NDUFAF3, NDUFAF4, NDUFAF5,
NDUFAF6, NDUFAF7, NDUFAF8, NDUFB1, NDUFB10, NDUFB2, NDUFB3, NDUFB4, NDUFB5, NDUFB6, NDUFB7, NDUFB8, NDUFB9, NDUFC1, NDUFC2, NDUFC2-KCTD14, NDUFS1, NDUFS3, NDUFS4, NDUFS6, NDUFS7, NDUFS8, NDUFV1, NDUFV2, NDUFV3,
NEBL, NECAB1, NECAB2, NECAB3, NECAP1, NECAP2, NECTIN1, NECTIN2, NECTIN3, NEDD1, NEDD4, NEDD4L, NEDD8, NEDD8-MDP1, NEDD9, NEFH, NEFL, NEFM, NEGR1, NEIL2, NEIL3, NEK1, NEK10, NEK11, NEK2,
NEK4, NEK5, NEK6, NEK7, NEK8, NEK9, NELFA, NELFB, NELFCD, NELFE, NELL1, NELL2, NEMF, NEMP1, NEMP2, NENF, NEO1, NES, NETO1, NETO2, NEU1, NEU3, NEURL1, NEURL1B, NEURL2,
NEURL3, NEURL4, NEUROD1, NEUROG1, NEUROG2, NEUROG3, NEXMIF, NEXN, NF1, NF2, NFASC, NFATC1, NFATC2, NFATC2IP, NFATC3, NFATC4, NFE2, NFE2L1, NFE2L2, NFE2L3, NFIA, NFIB, NFIL3, NFIX, NFKB1,
NFKB2, NFKBIA, NFKBIB, NFKBID, NFKBIE, NFKBIL1, NFKBIZ, NFRKB, NFS1, NFU1, NFX1, NFXL1, NFYA, NFYB, NFYC, NGB, NGDN, NGEF, NGF, NGFR, NGLY1, NGRN, NHEJ1, NHERF1, NHERF2,
NHLRC1, NHLRC2, NHLRC3, NHP2, NHS, NHSL1, NHSL3, NIBAN1, NIBAN2, NIBAN3, NICN1, NICOL1, NID1, NID2, NIF3L1, NIFK, NIM1K, NIN, NINJ1, NINL, NIP7, NIPA1, NIPA2, NIPAL1, NIPAL2,
NIPAL3, NIPAL4, NIPBL, NIPSNAP1, NIPSNAP2, NIPSNAP3A, NIPSNAP3B, NISCH, NIT1, NIT2, NKAIN1, NKAIN2, NKAIN3, NKAIN4, NKAP, NKAPD1, NKAPL, NKD1, NKD2, NKIRAS1, NKIRAS2, NKPD1, NKRF, NKTR, NKX1-1,
NKX1-2, NKX2-1, NKX2-2, NKX2-3, NKX2-6, NKX2-8, NKX3-1, NKX3-2, NKX6-1, NKX6-2, NLE1, NLGN1, NLGN2, NLGN3, NLGN4X, NLGN4Y, NLK, NLN, NLRC3, NLRC5, NLRP14, NLRX1, NMB, NMBR, NMD3,
NME1, NME2, NME3, NME4, NME5, NME6, NME7, NME9, NMI, NMNAT1, NMNAT2, NMNAT3, NMRAL1, NMRK1, NMRK2, NMT1, NMT2, NMU, NMUR1, NNAT, NNT, NOA1, NOAZFP, NOB1, NOC2L,
NOC3L, NOC4L, NOCT, NOD1, NOD2, NODAL, NOG, NOL10, NOL11, NOL12, NOL3, NOL4, NOL4L, NOL6, NOL7, NOL8, NOL9, NOLC1, NOM1, NOMO2, NONO, NOP10, NOP14, NOP16, NOP2,
NOP53, NOP56, NOP9, NOS1AP, NOS3, NOSIP, NOTCH1, NOTCH2NLA, NOTCH3, NOTO, NOTUM, NOVA1, NOVA2, NOX4, NOX5, NOXA1, NOXO1, NOXRED1, NPAS1, NPAS2, NPAS3, NPAT, NPB, NPC1, NPC2,
NPDC1, NPEPL1, NPFFR1, NPHP1, NPHP3, NPHP4, NPHS1, NPHS2, NPIPB2, NPL, NPLOC4, NPM1, NPM2, NPM3, NPNT, NPPB, NPPC, NPR1, NPR2, NPR3, NPRL2, NPRL3, NPTN, NPTX1, NPTX2,
NPTXR, NPW, NPY, NPY1R, NPY2R, NPY4R, NPY5R, NQO1, NQO2, NR0B1, NR1D1, NR1D2, NR1H2, NR1H3, NR1I2, NR2C1, NR2C2, NR2C2AP, NR2E1, NR2F1, NR2F2, NR2F6, NR3C1, NR3C2, NR4A1,
NR4A2, NR4A3, NR5A2, NR6A1, NRARP, NRAS, NRBF2, NRBP1, NRBP2, NRCAM, NRDC, NRDE2, NREP, NRF1, NRG1, NRG2, NRG3, NRG4, NRGN, NRIP1, NRIP3, NRK, NRL, NRM, NRN1,
NRP1, NRP2, NRROS, NRSN1, NRSN2, NRXN1, NRXN2, NRXN3, NSA2, NSD1, NSD2, NSD3, NSDHL, NSFL1C, NSG1, NSL1, NSMAF, NSMCE1, NSMCE2, NSMCE3, NSMCE4A, NSMF, NSRP1, NSUN2, NSUN3,
NSUN4, NSUN5, NSUN6, NSUN7, NT5C, NT5C1A, NT5C2, NT5C3A, NT5C3B, NT5DC1, NT5DC2, NT5DC3, NT5E, NT5M, NTAN1, NTAQ1, NTF3, NTF4, NTHL1, NTM, NTMT1, NTN1, NTN3, NTN4, NTNG1,
NTNG2, NTPCR, NTRK1, NTRK2, NTRK3, NTSR1, NTSR2, NUAK1, NUAK2, NUB1, NUBP1, NUBP2, NUBPL, NUCB1, NUCB2, NUCKS1, NUCLEOLIN, NUDC, NUDCD1, NUDCD2, NUDCD3, NUDT1, NUDT10, NUDT11, NUDT12,
NUDT14, NUDT15, NUDT16, NUDT16L1, NUDT17, NUDT18, NUDT19, NUDT2, NUDT21, NUDT22, NUDT3, NUDT4, NUDT4B, NUDT5, NUDT6, NUDT7, NUDT8, NUDT9, NUFIP1, NUFIP2, NUGGC, NUMA1, NUMB, NUMBL, NUP107,
NUP133, NUP153, NUP155, NUP160, NUP188, NUP205, NUP210, NUP214, NUP35, NUP37, NUP42, NUP43, NUP50, NUP54, NUP58, NUP62, NUP85, NUP88, NUP93, NUP98, NUS1, NUSAP1, NUTF2, NUTM1, NVL,
NWD2, NXF1, NXN, NXNL2, NXPE3, NXPH1, NXPH2, NXPH3, NXPH4, NXT1, NXT2, NYAP1, NYAP2, NYNRIN, OAF, OARD1, OAS2, OAS3, OAT, OAZ1, OAZ2, OAZ3, OBI1, OBSCN, OBSCN-AS1,
OBSL1, OCA2, OCC1, OCEL1, OCIAD1, OCIAD2, OCLN, ODAD1, ODAD2, ODAD3, ODAD4, ODC1, ODF2, ODF2L, ODR4, OFD1, OGA, OGDH, OGDHL, OGFOD1, OGFOD2, OGFOD3, OGFR, OGFRL1, OGG1,
OGT, OIP5, OLA1, OLFM1, OLFM2, OLFM3, OLFML2A, OLFML2B, OLFML3, OLIG1, OLIG2, OLIG3, OMA1, ONECUT1, ONECUT2, OPA1, OPA3, OPCML, OPHN1, OPLAH, OPN3, OPN5, OPRD1, OPRK1, OPRL1,
OPRM1, OPTC, OPTN, OR51D1, OR51G1, OR6K6, ORAI1, ORAI2, ORAI3, ORC1, ORC2, ORC3, ORC4, ORC5, ORC6, ORMDL1, ORMDL2, ORMDL3, OS9, OSBP, OSBP2, OSBPL10, OSBPL11, OSBPL1A, OSBPL2,
OSBPL3, OSBPL5, OSBPL6, OSBPL7, OSBPL8, OSBPL9, OSCAR, OSCP1, OSER1, OSGEP, OSGEPL1, OSGIN2, OSMR, OSR1, OSR2, OST4, OSTC, OSTF1, OSTM1, OTOA, OTOG, OTOP1, OTOP2, OTOP3, OTUB1,
OTUB2, OTUD1, OTUD3, OTUD4, OTUD5, OTUD6B, OTUD7A, OTUD7B, OTULIN, OTULINL, OTX1, OTX2, OVCA2, OVOL1, OVOL2, OXA1L, OXCT1, OXCT2, OXGR1, OXLD1, OXNAD1, OXR1, OXSM, OXSR1, OXT,
OXTR, P2RX2, P2RX4, P2RX5, P2RX6, P2RY1, P2RY2, P2RY6, P3H1, P3H3, P3H4, P4HA1, P4HA2, P4HA3, P4HB, P4HTM, PA2G4, PAAF1, PAAT, PABIR1, PABIR2, PABIR3, PABPC1, PABPC1L, PABPC4,
PABPC4L, PABPC5, PABPN1, PACC1, PACRG, PACRGL, PACS1, PACS2, PACSIN1, PACSIN2, PACSIN3, PADI2, PAF1, PAFAH1B1, PAFAH1B2, PAFAH1B3, PAFAH2, PAG1, PAGR1, PAH, PAICS, PAIP1, PAIP2, PAIP2B, PAK1,
PAK1IP1, PAK2, PAK3, PAK4, PAK5, PAK6, PALB2, PALD1, PALLD, PALM, PALM2AKAP2, PALM3, PALMD, PALS1, PALS2, PAM, PAM16, PAN2, PAN3, PANK1, PANK2, PANK3, PANK4, PANO1, PANX1,
PANX2, PAOX, PAPLN, PAPOLA, PAPOLG, PAPPA2, PAPSS1, PAPSS2, PAQR3, PAQR4, PAQR5, PAQR8, PAQR9, PARD3, PARD3B, PARD6A, PARD6B, PARD6G, PARG, PARK7, PARL, PARM1, PARN, PARP1, PARP10,
PARP11, PARP12, PARP14, PARP16, PARP2, PARP3, PARP4, PARP6, PARP8, PARP9, PARPBP, PARS2, PARVA, PARVB, PARVG, PASK, PATJ, PATL1, PATL2, PATZ1, PAWR, PAX1, PAX2, PAX3, PAX4,
PAX5, PAX6, PAX7, PAX8, PAX9, PAXBP1, PAXIP1, PAXX, PBRM1, PBX1, PBX2, PBX3, PBX4, PBXIP1, PC, PCBD1, PCBD2, PCBP1, PCBP2, PCBP3, PCBP4, PCCA, PCCB, PCDH1, PCDH10,
PCDH15, PCDH17, PCDH18, PCDH19, PCDH20, PCDH7, PCDH8, PCDH9, PCDHA1, PCDHA10, PCDHA12, PCDHA13, PCDHA2, PCDHA4, PCDHA7, PCDHAC1, PCDHAC2, PCDHB1, PCDHB16, PCDHB2, PCDHB5, PCDHB9, PCDHGA10, PCDHGB1, PCDHGB2,
PCDHGB4, PCDHGB6, PCDHGB7, PCDHGC3, PCDHGC4, PCED1A, PCED1B, PCF11, PCGF1, PCGF2, PCGF3, PCGF5, PCGF6, PCID2, PCIF1, PCLAF, PCLO, PCM1, PCMT1, PCMTD1, PCMTD2, PCNA, PCNP, PCNT, PCNX1,
PCNX2, PCNX3, PCNX4, PCOLCE, PCOLCE2, PCP4, PCP4L1, PCSK1, PCSK1N, PCSK2, PCSK4, PCSK5, PCSK6, PCSK7, PCSK9, PCTP, PCYOX1, PCYOX1L, PCYT1A, PCYT2, PDAP1, PDCD10, PDCD11, PDCD2, PDCD2L,
PDCD4, PDCD5, PDCD6, PDCD6IP, PDCD7, PDCL, PDCL3, PDE10A, PDE11A, PDE12, PDE1B, PDE1C, PDE2A, PDE3A, PDE3B, PDE4A, PDE4B, PDE4C, PDE4D, PDE4DIP, PDE5A, PDE6B, PDE6C, PDE6D, PDE7A,
PDE8A, PDE8B, PDE9A, PDF, PDGFA, PDGFB, PDGFC, PDGFD, PDGFRA, PDGFRL, PDHA1, PDHX, PDIA2, PDIA3, PDIA4, PDIA5, PDIA6, PDIK1L, PDK1, PDK2, PDK3, PDK4, PDLIM1, PDLIM2, PDLIM3,
PDLIM4, PDLIM5, PDLIM7, PDP1, PDP2, PDPK1, PDPN, PDPR, PDRG1, PDS5A, PDSS1, PDSS2, PDX1, PDXDC1, PDXK, PDXP, PDZD11, PDZD2, PDZD4, PDZD7, PDZD8, PDZD9, PDZK1, PDZK1IP1, PDZRN3,
PDZRN4, PEA15, PEAK1, PEAK3, PEAR1, PEBP1, PEBP4, PECR, PEDS1, PEDS1-UBE2V1, PEF1, PEG10, PELI2, PELI3, PELO, PELP1, PEMT, PENK, PEPD, PER1, PER2, PER3, PERP, PES1, PET100,
PET117, PEX1, PEX10, PEX11A, PEX11B, PEX11G, PEX12, PEX13, PEX14, PEX16, PEX19, PEX2, PEX26, PEX3, PEX39, PEX5, PEX5L, PEX6, PEX7, PFAS, PFDN1, PFDN2, PFDN4, PFDN5, PFDN6,
PFKFB1, PFKFB2, PFKFB3, PFKFB4, PFKL, PFKM, PFKP, PFN1, PFN2, PFN3, PFN4, PGAM1, PGAM5, PGAP1, PGAP2, PGAP3, PGAP4, PGAP6, PGBD1, PGBD2, PGBD3, PGBD4, PGBD5, PGCKA1, PGD,
PGF, PGGHG, PGGT1B, PGK1, PGLS, PGM1, PGM2, PGM2L1, PGM3, PGM5, PGP, PGPEP1, PGR, PGRMC1, PGRMC2, PGS1, PHACTR1, PHACTR2, PHACTR3, PHAF1, PHB1, PHB2, PHC1, PHC2, PHC3,
PHETA1, PHETA2, PHF1, PHF10, PHF11, PHF12, PHF13, PHF14, PHF19, PHF2, PHF20, PHF20L1, PHF21A, PHF21B, PHF24, PHF3, PHF5A, PHF6, PHF7, PHF8, PHGDH, PHIP, PHKA1, PHKA2, PHKB,
PHKG2, PHLDA1, PHLDA2, PHLDA3, PHLDB1, PHLDB3, PHLPP2, PHOSPHO1, PHOSPHO2, PHOX2A, PHOX2B, PHPT1, PHRF1, PHTF1, PHTF2, PHYH, PHYHIP, PHYHIPL, PHYKPL, PI4K2A, PI4K2B, PI4KA, PI4KB, PIANP, PIAS1,
PIAS2, PIAS3, PIAS4, PIBF1, PICALM, PICK1, PID1, PIDD1, PIERCE1, PIERCE2, PIEZO1, PIEZO2, PIF1, PIGA, PIGB, PIGBOS1, PIGC, PIGF, PIGG, PIGH, PIGK, PIGL, PIGM, PIGN, PIGO,
PIGP, PIGQ, PIGS, PIGT, PIGU, PIGV, PIGW, PIGX, PIGY, PIGZ, PIH1D1, PIH1D2, PIK3AP1, PIK3C2A, PIK3C2B, PIK3C2G, PIK3C3, PIK3CA, PIK3CB, PIK3CD, PIK3IP1, PIK3R1, PIK3R2, PIK3R3, PIK3R4,
PIK3R5, PIK3R6, PIKFYVE, PIM1, PIM3, PIMREG, PIN1, PIN4, PINK1, PINLYP, PINX1, PIP4K2A, PIP4K2B, PIP4K2C, PIP4P1, PIP4P2, PIP5K1A, PIP5K1B, PIP5K1C, PIP5KL1, PIPOX, PIR, PISD, PITHD1, PITPNA,
PITPNB, PITPNC1, PITPNM1, PITPNM2, PITPNM3, PITRM1, PITX1, PITX2, PITX3, PIWIL4, PJA2, PJVK, PKD1, PKD1L2, PKD2, PKDCC, PKDREJ, PKHD1L1, PKIA, PKIB, PKIG, PKM, PKMYT1, PKN1, PKN2,
PKN3, PKNOX1, PKNOX2, PKP1, PKP2, PKP3, PKP4, PLA2G12A, PLA2G15, PLA2G2A, PLA2G4B, PLA2G4C, PLA2G5, PLA2G6, PLA2G7, PLA2R1, PLAA, PLAAT1, PLAAT3, PLAAT5, PLAC8, PLAC9, PLAG1, PLAGL1, PLAGL2,
PLAU, PLAUR, PLBD2, PLCB1, PLCB2, PLCB3, PLCB4, PLCD1, PLCD3, PLCG1, PLCG2, PLCH1, PLCL1, PLCL2, PLCXD1, PLCXD2, PLCXD3, PLD1, PLD2, PLD3, PLD5, PLEC, PLEK2, PLEKHA1, PLEKHA2,
PLEKHA3, PLEKHA5, PLEKHA6, PLEKHA7, PLEKHA8, PLEKHB1, PLEKHB2, PLEKHD1, PLEKHF1, PLEKHF2, PLEKHG1, PLEKHG2, PLEKHG3, PLEKHG4, PLEKHG4B, PLEKHG5, PLEKHG6, PLEKHH1, PLEKHH2, PLEKHH3, PLEKHJ1, PLEKHM2, PLEKHM3, PLEKHN1, PLEKHO1,
PLEKHO2, PLG, PLGRKT, PLIN2, PLIN3, PLIN4, PLIN5, PLK2, PLK3, PLK4, PLK5, PLLP, PLOD2, PLOD3, PLP2, PLPBP, PLPP1, PLPP2, PLPP3, PLPP4, PLPP5, PLPP6, PLPPR1, PLPPR2, PLPPR3,
PLPPR4, PLPPR5, PLRG1, PLS1, PLS3, PLSCR1, PLSCR2, PLSCR3, PLSCR4, PLTP, PLXDC1, PLXDC2, PLXNA2, PLXNA4, PLXNB1, PLXNB2, PLXNC1, PLXND1, PM20D2, PMAIP1, PMEL, PMEPA1, PMF1, PMFBP1, PML,
PMM1, PMM2, PMP22, PMPCA, PMPCB, PMS1, PMS2, PMVK, PNCK, PNISR, PNKD, PNKP, PNLIPRP1, PNMA1, PNMA2, PNMA3, PNMA6F, PNMA8A, PNMA8C, PNMT, PNN, PNO1, PNP, PNPLA1, PNPLA2,
PNPLA3, PNPLA4, PNPLA5, PNPLA6, PNPLA7, PNPLA8, PNPO, PNPT1, PNRC1, PNRC2, POC1A, POC1B, POC1B-GALNT4, POC5, PODN, PODXL, PODXL2, POFUT1, POFUT2, POFUT3, POFUT4, POGK, POGLUT2, POGLUT3, POGZ,
POLA1, POLA2, POLB, POLD1, POLD2, POLD3, POLD4, POLDIP2, POLDIP3, POLE, POLE2, POLE3, POLE4, POLG, POLG2, POLH, POLI, POLK, POLL, POLM, POLN, POLR1A, POLR1B, POLR1C, POLR1D,
POLR1E, POLR1F, POLR1G, POLR1H, POLR2A, POLR2B, POLR2C, POLR2D, POLR2E, POLR2F, POLR2G, POLR2H, POLR2I, POLR2J3, POLR2K, POLR2L, POLR2M, POLR3A, POLR3B, POLR3C, POLR3D, POLR3E, POLR3F, POLR3G, POLR3GL,
POLR3H, POLR3K, POLRMT, POM121, POM121C, POM121L2, POMC, POMGNT1, POMGNT2, POMK, POMP, POMT1, POMT2, POMZP3, PON1, PON2, POP1, POP4, POP5, POP7, POPDC1, POPDC3, POR, PORCN, POT1,
POU2AF3, POU2F1, POU2F2, POU2F3, POU3F1, POU3F2, POU3F3, POU3F4, POU4F1, POU4F2, POU4F3, POU6F1, POU6F2, PPA1, PPA2, PPAN, PPARA, PPARD, PPARG, PPARGC1A, PPARGC1B, PPAT, PPCDC, PPCS, PPDPF,
PPEF1, PPFIA1, PPFIA2, PPFIA3, PPFIA4, PPFIBP1, PPFIBP2, PPHLN1, PPIA, PPIB, PPIC, PPID, PPIE, PPIF, PPIG, PPIH, PPIL1, PPIL2, PPIL3, PPIL4, PPIL6, PPIP5K2, PPL, PPM1A, PPM1B,
PPM1D, PPM1E, PPM1F, PPM1G, PPM1H, PPM1J, PPM1L, PPM1M, PPM1N, PPME1, PPOX, PPP1CA, PPP1CB, PPP1CC, PPP1R10, PPP1R11, PPP1R12A, PPP1R12C, PPP1R13B, PPP1R13L, PPP1R14A, PPP1R14B, PPP1R14C, PPP1R15B, PPP1R16A,
PPP1R16B, PPP1R18, PPP1R1A, PPP1R1B, PPP1R1C, PPP1R2, PPP1R21, PPP1R26, PPP1R35, PPP1R36, PPP1R37, PPP1R3C, PPP1R3D, PPP1R3E, PPP1R3F, PPP1R3G, PPP1R42, PPP1R7, PPP1R8, PPP1R9A, PPP1R9B, PPP2CA, PPP2CB, PPP2R1A, PPP2R1B,
PPP2R2A, PPP2R2B, PPP2R2C, PPP2R2D, PPP2R3A, PPP2R3B, PPP2R3C, PPP2R5A, PPP2R5B, PPP2R5C, PPP2R5D, PPP2R5E, PPP3CA, PPP3CB, PPP3CC, PPP3R1, PPP4C, PPP4R1, PPP4R2, PPP4R3A, PPP4R3B, PPP4R4, PPP5C, PPP5D1P, PPP6C,
PPP6R1, PPP6R2, PPP6R3, PPRC1, PPT1, PPT2, PPTC7, PPWD1, PQBP1, PRAC1, PRAC2, PRADC1, PRAF2, PRAG1, PRC1, PRCC, PRCD, PRCP, PRDM1, PRDM10, PRDM11, PRDM12, PRDM14, PRDM15, PRDM16,
PRDM2, PRDM4, PRDM5, PRDM6, PRDM8, PRDX1, PRDX2, PRDX4, PRDX5, PRDX6, PRELID1, PRELID2, PRELID3A, PRELID3B, PREP, PREPL, PREX1, PREX2, PRH1, PRICKLE1, PRICKLE2, PRICKLE3, PRICKLE4, PRIM1, PRIM2,
PRIMA1, PRIMPOL, PRKAA1, PRKAA2, PRKAB1, PRKAB2, PRKACA, PRKACB, PRKAG2, PRKAR1A, PRKAR1B, PRKAR2A, PRKAR2B, PRKCA, PRKCB, PRKCD, PRKCE, PRKCG, PRKCH, PRKCI, PRKCQ, PRKCSH, PRKCZ, PRKD1, PRKD2,
PRKD3, PRKDC, PRKG1, PRKG2, PRKN, PRKRA, PRKRIP1, PRKX, PRLHR, PRLR, PRMT1, PRMT2, PRMT2IP, PRMT3, PRMT5, PRMT6, PRMT7, PRMT8, PRMT9, PRNP, PROC, PROCA1, PROCR, PROK2, PROKR1,
PROKR2, PROM1, PRORP, PROS1, PROSER1, PROSER2, PROSER3, PROX1, PRP4K, PRPF18, PRPF3, PRPF31, PRPF38A, PRPF38B, PRPF39, PRPF4, PRPF40A, PRPF40B, PRPF6, PRPF8, PRPH, PRPS1, PRPS2, PRPSAP1, PRPSAP2,
PRR11, PRR12, PRR13, PRR14, PRR14L, PRR15, PRR15L, PRR16, PRR18, PRR19, PRR27, PRR29, PRR3, PRR35, PRR36, PRR4, PRR5, PRR5-ARHGAP8, PRR5L, PRR7, PRRC1, PRRC2A, PRRC2B, PRRC2C, PRRG1,
PRRG2, PRRG3, PRRG4, PRRT1, PRRT1B, PRRT3, PRRT4, PRRX1, PRRX2, PRSS12, PRSS16, PRSS22, PRSS27, PRSS35, PRSS36, PRSS45P, PRSS50, PRSS56, PRSS8, PRTFDC1, PRTG, PRUNE1, PRUNE2, PRXL2B, PRXL2C,
PSAT1, PSCA, PSD, PSD2, PSD3, PSD4, PSEN1, PSEN2, PSENEN, PSIP1, PSKH1, PSKH2, PSMA1, PSMA2, PSMA3, PSMA4, PSMA5, PSMA7, PSMA8, PSMB1, PSMB2, PSMB3, PSMB4, PSMB5, PSMB7,
PSMB8, PSMB9, PSMC1, PSMC2, PSMC3, PSMC3IP, PSMC4, PSMC5, PSMC6, PSMD1, PSMD10, PSMD11, PSMD12, PSMD13, PSMD14, PSMD2, PSMD3, PSMD4, PSMD5, PSMD7, PSMD8, PSMD9, PSME1, PSME2, PSME3,
PSME3IP1, PSME4, PSMG1, PSMG2, PSMG3, PSMG4, PSPC1, PSPH, PSRC1, PSTK, PSTPIP1, PSTPIP2, PTAR1, PTBP1, PTBP2, PTBP3, PTCD1, PTCD2, PTCD3, PTCH1, PTCH2, PTCHD1, PTCHD4, PTDSS1, PTDSS2,
PTEN, PTER, PTF1A, PTGDR, PTGDS, PTGER2, PTGER3, PTGER4, PTGES2, PTGES3, PTGES3L, PTGFR, PTGFRN, PTGIS, PTGR1, PTGR2, PTGR3, PTGS1, PTGS2, PTH1R, PTH2R, PTHLH, PTK2, PTK2B, PTK6,
PTK7, PTMA, PTMS, PTN, PTOV1, PTP4A1, PTP4A2, PTPA, PTPDC1, PTPMT1, PTPN1, PTPN11, PTPN12, PTPN13, PTPN18, PTPN2, PTPN21, PTPN23, PTPN3, PTPN4, PTPN5, PTPN6, PTPN9, PTPRA, PTPRB,
PTPRD, PTPRE, PTPRG, PTPRH, PTPRJ, PTPRK, PTPRM, PTPRN, PTPRN2, PTPRO, PTPRR, PTPRS, PTPRT, PTPRU, PTPRZ1, PTRH1, PTRH2, PTRHD1, PTS, PTTG1, PTTG1IP, PTX4, PUDP, PUF60, PUM1,
PUM2, PUM3, PURA, PURB, PURG, PUS1, PUS10, PUS3, PUS7, PUS7L, PUSL1, PVR, PWP1, PWWP2A, PWWP2B, PWWP3A, PXDC1, PXDN, PXK, PXMP2, PXMP4, PXN, PXT1, PXYLP1, PYCR1,
PYCR2, PYCR3, PYDC1, PYGB, PYGL, PYGO1, PYGO2, PYM1, PYROXD2, PYURF, PYY, PZP, QARS1, QDPR, QKI, QPCT, QPCTL, QRFPR, QRICH1, QRICH2, QRSL1, QSER1, QSOX1, QSOX2, QTGAL,
QTMAN, QTRT1, QTRT2, R3HCC1, R3HCC1L, R3HDM1, R3HDM4, RAB10, RAB11A, RAB11B, RAB11FIP1, RAB11FIP2, RAB11FIP3, RAB11FIP4, RAB11FIP5, RAB12, RAB13, RAB14, RAB15, RAB17, RAB18, RAB19, RAB1A, RAB1B, RAB20,
RAB21, RAB22A, RAB23, RAB24, RAB25, RAB26, RAB27A, RAB27B, RAB28, RAB29, RAB2A, RAB2B, RAB30, RAB31, RAB32, RAB33A, RAB33B, RAB34, RAB35, RAB37, RAB38, RAB39A, RAB3A, RAB3B, RAB3C,
RAB3D, RAB3GAP2, RAB3IL1, RAB3IP, RAB40B, RAB40C, RAB42, RAB43, RAB4A, RAB4B, RAB5A, RAB5C, RAB5IF, RAB6A, RAB6B, RAB6C, RAB6D, RAB7A, RAB8A, RAB8B, RAB9A, RAB9B, RABAC1, RABEP1, RABEP2,
RABEPK, RABGAP1, RABGAP1L, RABGEF1, RABGGTA, RABGGTB, RABIF, RABL2A, RABL2B, RABL3, RABL6, RAC3, RACGAP1, RACK1, RAD1, RAD17, RAD18, RAD21L1, RAD23A, RAD23B, RAD51, RAD51AP1, RAD51AP2, RAD51B, RAD51C,
RAD51D, RAD52, RAD54B, RAD54L, RAD54L2, RAD9A, RAD9B, RADIL, RADX, RAE1, RAET1G, RAET1L, RAF1, RAG1, RAG2, RAI1, RAI14, RAI2, RALA, RALB, RALBP1, RALGAPA1, RALGAPA2, RALGAPB, RALGDS,
RALGPS1, RALGPS2, RALY, RALYL, RAMAC, RAMP1, RAMP3, RAN, RANBP1, RANBP10, RANBP17, RANBP2, RANBP3, RANBP6, RANBP9, RANGAP1, RANGRF, RAP1B, RAP1GAP, RAP1GAP2, RAP1GDS1, RAP2A, RAP2B, RAP2C, RAPGEF2,
RAPGEF3, RAPGEF5, RAPGEF6, RAPGEFL1, RAPH1, RARA, RARB, RARG, RARRES1, RARRES2, RARS1, RARS2, RASA1, RASA2, RASA3, RASAL1, RASAL2, RASAL3, RASD1, RASD2, RASEF, RASGEF1A, RASGEF1B, RASGEF1C, RASGRF1,
RASGRF2, RASGRP1, RASGRP2, RASGRP3, RASGRP4, RASIP1, RASL10B, RASL11A, RASL11B, RASL12, RASSF1, RASSF10, RASSF2, RASSF4, RASSF5, RASSF6, RASSF7, RASSF8, RAVER1, RAVER2, RAX, RB1, RB1CC1, RBBP4, RBBP5,
RBBP6, RBBP7, RBBP8, RBBP9, RBCK1, RBFA, RBFOX1, RBFOX2, RBFOX3, RBIS, RBKS, RBL1, RBM10, RBM11, RBM12B, RBM14, RBM15, RBM15B, RBM17, RBM18, RBM20, RBM22, RBM23, RBM24, RBM25,
RBM26, RBM27, RBM28, RBM3, RBM33, RBM34, RBM38, RBM39, RBM4, RBM42, RBM43, RBM45, RBM47, RBM48, RBM4B, RBM5, RBM6, RBM7, RBM8A, RBMS1, RBMS3, RBMX, RBMX2, RBMXL1, RBP1,
RBP2, RBP4, RBP5, RBP7, RBPJ, RBPJL, RBPMS, RBPMS2, RBSN, RBX1, RC3H1, RC3H2, RCAN1, RCAN2, RCAN3, RCBTB1, RCBTB2, RCC1, RCC1L, RCC2, RCCD1, RCE1, RCHY1, RCL1, RCN1,
RCN2, RCN3, RCOR1, RCOR2, RCOR3, RCSD1, RDH10, RDH13, RDH14, RDM1, RDX, REC8, RECK, RECQL, RECQL4, RECQL5, REEP1, REEP2, REEP3, REEP4, REEP5, REEP6, REL, RELA, RELCH,
RELL1, RELL2, RELN, RELT, REM1, REN, RENBP, REPIN1, REPS1, REPS2, RER1, RERE, RERG, RESF1, RESP18, REST, RET, RETREG1, RETREG2, RETREG3, RETSAT, REV1, REV3L, REX1BD, REXO1,
REXO2, REXO4, REXO5, RFC1, RFC2, RFC3, RFC4, RFC5, RFESD, RFFL, RFK, RFLNA, RFNG, RFPL2, RFT1, RFTN1, RFWD3, RFX1, RFX2, RFX3, RFX4, RFX5, RFX6, RFX7, RFX8,
RFXANK, RFXAP, RGCC, RGL1, RGL2, RGL3, RGMA, RGMB, RGN, RGP1, RGS10, RGS11, RGS12, RGS14, RGS16, RGS17, RGS19, RGS2, RGS20, RGS22, RGS3, RGS4, RGS5, RGS6, RGS7,
RGS7BP, RGS8, RGS9, RGS9BP, RHBDD1, RHBDD2, RHBDD3, RHBDF1, RHBDL1, RHBDL3, RHBG, RHCE, RHCG, RHEB, RHEBL1, RHNO1, RHOA, RHOB, RHOBTB1, RHOBTB2, RHOBTB3, RHOC, RHOD, RHOF, RHOG,
RHOQ, RHOT1, RHOT2, RHOU, RHOV, RHPN1, RHPN2, RIBC1, RIBC2, RIC1, RIC3, RIC8A, RIC8B, RICTOR, RIDA, RIF1, RIGI, RIIAD1, RILP, RILPL1, RILPL2, RIMBP2, RIMKLA, RIMKLB, RIMOC1,
RIMS1, RIMS2, RIMS3, RIMS4, RIN1, RIN3, RING1, RINL, RINT1, RIOK1, RIOK2, RIOX1, RIOX2, RIPK1, RIPK2, RIPK3, RIPK4, RIPOR1, RIPOR2, RIPOR3, RIPPLY2, RIPPLY3, RIT1, RITA1, RLBP1,
RLF, RLIG1, RLN1, RLN2, RMC1, RMDN1, RMDN3, RMND1, RMND5B, RMP64, RNASE11, RNASE4, RNASEH1, RNASEH2A, RNASEH2B, RNASEH2C, RNASEK, RNASEK-C17orf49, RNASET2, RND1, RND2, RND3, RNF10, RNF103, RNF11,
RNF111, RNF113A, RNF114, RNF115, RNF121, RNF122, RNF123, RNF125, RNF126, RNF13, RNF130, RNF138, RNF139, RNF14, RNF141, RNF144A, RNF144B, RNF145, RNF146, RNF149, RNF150, RNF151, RNF152, RNF157, RNF166,
RNF167, RNF168, RNF169, RNF170, RNF175, RNF180, RNF181, RNF182, RNF183, RNF185, RNF187, RNF19A, RNF19B, RNF2, RNF20, RNF207, RNF208, RNF212, RNF212B, RNF213, RNF214, RNF215, RNF216, RNF217, RNF220,
RNF225, RNF227, RNF24, RNF25, RNF26, RNF31, RNF32, RNF34, RNF38, RNF39, RNF4, RNF40, RNF41, RNF44, RNF5, RNF6, RNF7, RNF8, RNFT1, RNFT2, RNGTT, RNH1, RNLS, RNMT, RNPC3,
RNPEP, RNPEPL1, RNPS1, RO60, ROBO1, ROBO2, ROBO3, ROCK1, ROCK2, ROGDI, ROMO1, ROPN1L, ROR1, ROR2, RORA, RORB, RP1, RP1L1, RP2, RP9, RPA1, RPA2, RPA3, RPAIN, RPAP1,
RPAP2, RPAP3, RPE, RPF1, RPF2, RPGR, RPGRIP1, RPGRIP1L, RPH3A, RPH3AL, RPIA, RPL10, RPL10A, RPL11, RPL12, RPL13, RPL13A, RPL14, RPL15, RPL17, RPL17-C18orf32, RPL18, RPL22, RPL22L1, RPL23,
RPL23A, RPL24, RPL26, RPL26L1, RPL27, RPL27A, RPL28, RPL29, RPL3, RPL31, RPL34, RPL35, RPL35A, RPL36, RPL36A, RPL36A-HNRNPH2, RPL36AL, RPL37, RPL37A, RPL39, RPL39L, RPL3L, RPL41, RPL5, RPL6,
RPL7, RPL7A, RPL7L1, RPL8, RPL9, RPLP0, RPLP1, RPLP2, RPN1, RPN2, RPP14, RPP25, RPP25L, RPP30, RPP38, RPP40, RPRD1A, RPRD1B, RPRD2, RPRM, RPRML, RPS10, RPS10-NUDT3, RPS11, RPS12,
RPS13, RPS14, RPS15, RPS15A, RPS16, RPS17, RPS18, RPS19, RPS19BP1, RPS2, RPS20, RPS21, RPS23, RPS25, RPS27A, RPS27L, RPS28, RPS29, RPS3, RPS3A, RPS4Y1, RPS5, RPS6, RPS6KA1, RPS6KA2,
RPS6KA3, RPS6KA4, RPS6KA5, RPS6KA6, RPS6KB1, RPS6KB2, RPS6KC1, RPS6KL1, RPS7, RPS8, RPS9, RPSA, RPTOR, RPUSD1, RPUSD2, RPUSD3, RPUSD4, RRAD, RRAGA, RRAGB, RRAGC, RRAGD, RRAS, RRAS2, RRBP1,
RREB1, RRM1, RRM2, RRM2B, RRN3, RRP1, RRP12, RRP15, RRP1B, RRP36, RRP7A, RRP8, RRP9, RRS1, RSAD1, RSAD2, RSBN1, RSBN1L, RSF1, RSL1D1, RSL24D1, RSPH1, RSPH14, RSPH3, RSPH4A,
RSPH6A, RSPH9, RSPO1, RSPO2, RSPO3, RSPO4, RSPRY1, RSRC1, RSRC2, RSRP1, RSU1, RTBDN, RTCA, RTEL1-TNFRSF6B, RTF1, RTF2, RTKN, RTKN2, RTL10, RTL5, RTL6, RTL8A, RTL8B, RTL8C, RTN1,
RTN2, RTN3, RTN4, RTN4IP1, RTN4R, RTN4RL1, RTN4RL2, RTRAF, RTTN, RUBCN, RUBCNL, RUFY1, RUFY2, RUFY3, RUFY4, RUMY1, RUNDC1, RUNDC3A, RUNDC3B, RUNX1, RUNX1T1, RUNX2, RUNX3, RUSC1, RUSC2,
RUSF1, RUVBL1, RUVBL2, RWDD1, RWDD2A, RWDD2B, RWDD3, RWDD4, RXFP3, RXRA, RXRB, RXRG, RXYLT1, RYBP, RYK, RYR1, RYR2, RYR3, S100A1, S100A10, S100A11, S100A13, S100A14, S100A2, S100A4,
S100A6, S1PR1, S1PR2, S1PR3, S1PR5, SAAL1, SAC3D1, SACK1B, SACK1F, SACK1G, SACK1H, SACM1L, SACS, SAE1, SAFB, SAFB2, SAG, SALL1, SALL3, SALL4, SAMD10, SAMD11, SAMD12, SAMD13, SAMD14,
SAMD15, SAMD3, SAMD4A, SAMD4B, SAMD5, SAMM50, SAMTOR, SANBR, SAP130, SAP18, SAP25, SAP30, SAP30BP, SAP30L, SAPCD2, SAR1A, SARM1, SARNP, SARS1, SARS2, SART1, SART3, SASS6, SAT1, SAT2,
SATB1, SATB2, SATL1, SAV1, SAXO1, SAXO2, SAXO5, SAXO6, SAYSD1, SBDS, SBF1, SBF2, SBK1, SBNO1, SBNO2, SBSPON, SC5D, SCAF1, SCAF11, SCAF4, SCAF8, SCAI, SCAMP1, SCAMP2, SCAMP3,
SCAMP5, SCAND1, SCAND3, SCAP, SCAPER, SCARA3, SCARA5, SCARB1, SCARB2, SCARF2, SCCPDH, SCD, SCD5, SCFD1, SCFD2, SCG3, SCG5, SCGB2B2, SCGB3A1, SCGN, SCHIP1, SCIN, SCLT1, SCLY, SCMH1,
SCML1, SCML2, SCML4, SCN1B, SCN3A, SCN3B, SCN4B, SCN5A, SCN7A, SCN8A, SCN9A, SCNM1, SCNN1A, SCNN1B, SCNN1G, SCO1, SCO2, SCOC, SCP2, SCPEP1, SCRIB, SCRN2, SCRN3, SCRT1, SCRT2,
SCT, SCTR, SCUBE1, SCUBE2, SCUBE3, SCX, SCYL1, SCYL2, SCYL3, SDAD1, SDC1, SDC2, SDC3, SDC4, SDCBP, SDCCAG8, SDE2, SDF2, SDF2L1, SDF4, SDHA, SDHAF1, SDHAF2, SDHAF4, SDHB,
SDHC, SDHD, SDK1, SDK2, SDR16C5, SDR39U1, SDS, SEC11A, SEC11C, SEC13, SEC14L1, SEC14L2, SEC14L4, SEC14L5, SEC16A, SEC16B, SEC22A, SEC22B, SEC22C, SEC23B, SEC23IP, SEC24A, SEC24B, SEC24C, SEC31A,
SEC31B, SEC61A1, SEC61A2, SEC61B, SEC62, SEC63, SECISBP2, SECISBP2L, SECTM1, SEH1L, SEL1L, SEL1L2, SEL1L3, SELENBP1, SELENOF, SELENOH, SELENOI, SELENOK, SELENOM, SELENON, SELENOO, SELENOS, SELENOV, SELENOW, SELL,
SEM1, SEMA3B, SEMA3C, SEMA3D, SEMA3E, SEMA3F, SEMA4A, SEMA4B, SEMA4C, SEMA4D, SEMA4F, SEMA4G, SEMA5A, SEMA5B, SEMA6A, SEMA6C, SEMA6D, SEMA7A, SENP1, SENP2, SENP3, SENP3-EIF4A1, SENP5, SENP7, SENP8,
SEPHS1, SEPHS2, SEPSECS, SEPTIN1, SEPTIN10, SEPTIN11, SEPTIN12, SEPTIN2, SEPTIN3, SEPTIN4, SEPTIN5, SEPTIN6, SEPTIN7, SEPTIN8, SEPTIN9, SERAC1, SERBP1, SERF2, SERGEF, SERHL2, SERINC1, SERINC2, SERINC4, SERINC5, SERP1,
SERP2, SERPINA10, SERPINB1, SERPINB2, SERPINB6, SERPINB7, SERPINB8, SERPINB9, SERPINE2, SERPINE3, SERPING1, SERPINH1, SERPINI1, SERTAD1, SERTAD2, SERTAD3, SERTAD4, SERTM1, SESN1, SESN2, SESN3, SESTD1, SET, SETBP1, SETD1A,
SETD1B, SETD2, SETD3, SETD4, SETD5, SETD6, SETD7, SETD9, SETDB1, SETDB2, SETMAR, SETX, SEZ6L, SEZ6L2, SF1, SF3A1, SF3A2, SF3A3, SF3B1, SF3B2, SF3B3, SF3B4, SF3B5, SF3B6, SFI1,
SFMBT1, SFMBT2, SFPQ, SFR1, SFRP1, SFRP2, SFRP4, SFRP5, SFSWAP, SFT2D1, SFT2D2, SFT2D3, SFTA2, SFTA3, SFTPB, SFTPC, SFTPD, SFXN1, SFXN2, SFXN3, SFXN4, SFXN5, SGCA, SGCB, SGCE,
SGCZ, SGF29, SGIP1, SGK1, SGK3, SGMS1, SGMS2, SGO1, SGO2, SGPL1, SGPP1, SGPP2, SGSH, SGSM1, SGSM2, SGSM3, SGTA, SGTB, SH2B1, SH2B2, SH2B3, SH2D2A, SH2D3A, SH2D3C, SH2D4A,
SH2D4B, SH2D5, SH2D6, SH2D7, SH3BGR, SH3BGRL, SH3BGRL2, SH3BP1, SH3BP2, SH3BP4, SH3BP5, SH3BP5L, SH3D19, SH3GL1, SH3GL2, SH3GL3, SH3GLB1, SH3KBP1, SH3PXD2A, SH3PXD2B, SH3RF1, SH3RF2, SH3RF3, SH3TC1, SH3TC2,
SH3YL1, SHANK1, SHANK2, SHANK3, SHARPIN, SHB, SHBG, SHC1, SHC2, SHC3, SHC4, SHD, SHE, SHF, SHFL, SHISA2, SHISA3, SHISA4, SHISA5, SHISA6, SHISA7, SHISA8, SHISA9, SHISAL2A, SHISAL2B,
SHKBP1, SHLD1, SHLD2, SHLD3, SHMT1, SHMT2, SHOC2, SHOX, SHOX2, SHPK, SHPRH, SHQ1, SHROOM1, SHROOM2, SHROOM3, SHROOM4, SIAE, SIAH1, SIAH2, SIAH3, SIDT1, SIDT2, SIGIRR, SIGLEC15, SIGLEC7,
SIGMAR1, SIK2, SIK3, SIKE1, SIL1, SIM1, SIM2, SIMC1, SIN3A, SIN3B, SIPA1L1, SIPA1L3, SIRAL1, SIRAL2, SIRPA, SIRT1, SIRT2, SIRT3, SIRT4, SIRT5, SIRT6, SIT1, SIVA1, SIX1, SIX2,
SIX3, SIX4, SIX5, SIX6, SKA1, SKA2, SKA3, SKAP1, SKAP2, SKI, SKIC2, SKIC3, SKIC8, SKIL, SKOR1, SKOR2, SKP1, SKP2, SLA, SLAIN1, SLAIN2, SLAMF8, SLBP, SLC10A3, SLC10A4

Transcription factor: KDM4A (lysine demethylase 4A)
